Organism: Homo sapiens
Source: DisGeNET, all sources
Class: Mental or Behavioral Dysfunction

Score 0.1 to 0.3 (11):
- GRN (granulin precursor)
- HTR2A (5-hydroxytryptamine receptor 2A)
- MAPT (microtubule associated protein tau)
- PSEN1 (presenilin 1)
- SLC6A4 (solute carrier family 6 member 4)
- VCP (valosin containing protein)
- SQSTM1 (sequestosome 1)
- CHMP2B (charged multivesicular body protein 2B)
- TREM2 (triggering receptor expressed on myeloid cells 2)
- TMEM106B (transmembrane protein 106B)
- C9orf72 (C9orf72-SMCR8 complex subunit)

Score below 0.1, mostly text-mined (3):
BDNF, NTRK3, SLC1A1

Disease: Compulsive hoarding
UMLS: C0424290
